# hsa-miR-6818-5p

Organism: Homo sapiens
Source: DIANA-TarBase v9

Targets supported by HITS-CLIP (44):
- ABHD2 (abhydrolase domain containing 2, acylglycerol lipase)
- ACTB (actin beta)
- ACTR3 (actin related protein 3)
- ADAMTSL3 (ADAMTS like 3)
- AKIRIN1 (akirin 1)
- AMZ2 (archaelysin family metallopeptidase 2)
- ANKRD12 (ankyrin repeat domain 12)
- AP3S2 (adaptor related protein complex 3 subunit sigma 2)
- BACH2 (BACH transcriptional regulator 2)
- BCL9 (BCL9 transcription coactivator)
- C8orf82 (chromosome 8 open reading frame 82)
- CCND2 (cyclin D2)
- CHL1 (cell adhesion molecule L1 like)
- CSTPP1 (centriolar satellite-associated tubulin polyglutamylase complex regulator 1)
- ENOX1 (ecto-NOX disulfide-thiol exchanger 1)
- ENSG00000285901
- GAP43 (growth associated protein 43)
- GDI1 (GDP dissociation inhibitor 1)
- GPR22 (G protein-coupled receptor 22)
- GSPT1 (G1 to S phase transition 1)
- H3C10 (H3 clustered histone 10)
- HUWE1 (HECT, UBA and WWE domain containing E3 ubiquitin protein ligase 1)
- INA (internexin neuronal intermediate filament protein alpha)
- KMT2A (lysine methyltransferase 2A)
- MAPK1 (mitogen-activated protein kinase 1)
- NCAM1 (neural cell adhesion molecule 1)
- NELL2 (neural EGFL like 2)
- OLFM1 (olfactomedin 1)
- PRRC1 (proline rich coiled-coil 1)
- PTPRO (protein tyrosine phosphatase receptor type O)
- RAB6A (RAB6A, member RAS oncogene family)
- RBAK (RB associated KRAB zinc finger)
- RBM5 (RNA binding motif protein 5)
- SLITRK5 (SLIT and NTRK like family member 5)
- SNX13 (sorting nexin 13)
- TALDO1 (transaldolase 1)
- TP53BP1 (tumor protein p53 binding protein 1)
- TUBA1A (tubulin alpha 1a)
- VCAN (versican)
- WASL (WASP like actin nucleation promoting factor)
- WDFY3 (WD repeat and FYVE domain containing 3)
- ZDHHC18 (zDHHC palmitoyltransferase 18)
- ZNF626 (zinc finger protein 626)
- ZNF704 (zinc finger protein 704)
